Organism: Homo sapiens
Source: Harmonizome dataset HuGE Navigator Gene-Phenotype Associations
Set type: phenotype
Association: gene-phenotype associations by automated GWAS curation
Measurement: genetic association by text-mining

Genes (7):
APOE, ARRB2, COMT, DRD2, OPRM1, STAT6, UGT2B7

Gene set: Confusion
Lack of clarity and coherence of thought, perception, understanding, or action. (Human Phenotype Ontology, HP_0001289)
